Set: High blood pressure in siblings 20111 8
Species: Homo sapiens
Database: Enrichr library UK Biobank GWAS v1
Set type: genes mapped to variants associated with a trait
Resource: https://www.ukbiobank.ac.uk/tag/gwas/

Genes (27):
- ATP2B1 (ATPase plasma membrane Ca2+ transporting 1)
- CABCOCO1 (ciliary associated calcium binding coiled-coil 1)
- CLCN6 (Cl-/H+ antiporter 6)
- DCLK2 (doublecortin like kinase 2)
- FES (FES proto-oncogene, tyrosine kinase)
- FGF5 (fibroblast growth factor 5)
- FTO (FTO alpha-ketoglutarate dependent dioxygenase)
- H2BC4 (H2B clustered histone 4)
- JRKL (JRK like)
- KCNK3 (potassium two pore domain channel subfamily K member 3)
- LINC02871 (long independently transcribed non-coding RNA 2871)
- LSP1 (lymphocyte specific protein 1)
- MARK3 (microtubule affinity regulating kinase 3)
- MIR1-1HG (MIR1-1 host gene)
- MSR1 (macrophage scavenger receptor 1)
- MTHFR (methylenetetrahydrofolate reductase)
- NOS3 (nitric oxide synthase 3)
- NPR3 (natriuretic peptide receptor 3)
- NSUN7 (NOP2/Sun RNA methyltransferase family member 7)
- RGL3 (ral guanine nucleotide dissociation stimulator like 3)
- RIPOR2 (RHO family interacting cell polarization regulator 2)
- RSPO3 (R-spondin 3)
- SH2B3 (SH2B adaptor protein 3)
- TRIB1 (tribbles pseudokinase 1)
- WNT2B (Wnt family member 2B)
- YWHAZ (tyrosine 3-monooxygenase/tryptophan 5-monooxygenase activation protein zeta)
- ZNF831 (zinc finger protein 831)
